Relations of Homo sapiens CABP1 in curated interaction databases, through Pathway Commons

CABP1 interacts with ATPAF2 (BioGRID) [PMID 33961781]; CACNA1A (BioGRID/HPRD) [PMID 11865310, 14570872]; CACNA1C (IntAct/DIP/BioGRID/HPRD) [PMID 15140941, 21134641]; CSNK2A2 (HPRD) [PMID 14685260]; FOS (IntAct/BioGRID) [PMID 20195357]; GRK5 (BioGRID) [PMID 10625670]; ITPR1 (BioGRID/HPRD) [PMID 12032348, 14570872, 14685260]; ITPR3 (HPRD) [PMID 14685260]; NMT1 (BioGRID) [PMID 10625670]; PPP3R1 (BioGRID) [PMID 11108966]; RIGI (BioGRID) [PMID 32513696]; SP1 (IntAct) [PMID 20195357]; USP4 (IntAct/BioGRID) [PMID 28514442, 33961781].